# Meier-Gorlin syndrome

Organism: Homo sapiens
Source: Enrichr library Rare Diseases GeneRIF ARCHS4 Predictions
Set type: genes associated with a disease
Resource: https://www.ncbi.nlm.nih.gov/gene/about-generif

Genes (200):
NCAPG, EXO1, NOLC1, FANCI, TPX2, MKI67, CHAF1A, NCAPD2, NUP153, SMC4, TMPO, BLM, TFDP1, SAE1, BUB1B, MYBBP1A, TSR1, POLA2, RFC3, ATAD2, CCT4, NME1, TCOF1, PHB1, TICRR,
CDC25A, NEMP1, RCC1, XRCC5, NONO, MCM10, DDX11, RAD18, HNRNPF, NCAPH, BRCA1, PPIA, POLE, POC1A, LMNB2, POLD1, SHCBP1, NUP205, PGAM5, E2F1, IMPDH2, GMNN, SKA3, RFC2, KIFC1,
DSCC1, TCF19, STIP1, XPO5, MCM2, LIG1, RFC4, RFWD3, LMNB1, BUB1, KIF22, TIMELESS, ATAD3A, CAD, SSRP1, FEN1, NCAPD3, KIF23, AHCY, CCT8, PARP1, TUBA1B, RAD51, HSPD1, RAN,
RANBP1, RFC5, CCNA2, RCC2, KIF4A, MSH2, RRM2, CCT7, MRPL37, MCM4, AURKB, MCM3, CCT3, PCNA, CCT5, UBE2S, UNG, PLK4, LDHB, CLSPN, MCM6, PRKDC, MCM5, UHRF1, TOMM40,
DHFR, DTL, SPAG5, SRSF2, CDCA7, AK2, CTPS1, NCAPG2, KPNB1, EIF3B, DHX9, CDT1, DARS2, THOP1, POLA1, TRIP13, ILF2, H2AX, ORC1, TRAP1, PRC1, ARHGAP11A, PLK1, TARS1, RAD51AP1,
DDX21, WDHD1, CSE1L, HNRNPAB, SMC1A, MAD2L1, RNASEH2A, ZWINT, PA2G4, DNAJC9, KIF2C, G3BP1, KIF20A, ILF3, RRP1B, WDR5, MCM7, EZH2, DHX37, MELK, CCNF, NOC2L, PTBP1, SNRPB, MYBL2,
CDC45, HEATR1, CDC6, MTHFD1, C1QBP, PPM1G, PKMYT1, TONSL, PFAS, KIF11, VARS1, NDC1, NPM1, TK1, UBE2T, CCNB1, GINS1, CDCA5, XRCC6, GINS2, GART, IPO5, CCT6A, SRSF1, NUP188,
ESPL1, SHMT2, URB2, CENPU, RAD54L, NME2, PRMT1, PAICS, SERBP1, CDC20, SF3B3, DKC1, FBXO5, HASPIN, RUVBL1, INCENP, EIF5A, KHSRP, ALYREF, SNRPA, TYMS, RRM1, FOXM1, SUPT16H, TRIM28
